Organism: Mus musculus
Source: Enrichr library WikiPathways 2016
Set type: genes taking part in a curated pathway
Resource: http://www.wikipathways.org/index.php/Download_Pathways

Genes (12):
- pc (phocomelic)
- Aspa (aspartoacylase)
- Gad1 (glutamate decarboxylase 1)
- Got2 (glutamatic-oxaloacetic transaminase 2, mitochondrial)
- Ass1 (argininosuccinate synthetase 1)
- Dars1 (aspartyl-tRNA synthetase 1)
- Got1 (glutamic-oxaloacetic transaminase 1, soluble)
- Asl (argininosuccinate lyase)
- Gpt (glutamic pyruvic transaminase, soluble)
- Gad2 (glutamic acid decarboxylase 2)
- Agxt (alanine-glyoxylate aminotransferase)
- Abat (4-aminobutyrate aminotransferase)

Set: Alanine and aspartate metabolism Mus musculus WP240
